regulation of inner ear auditory receptor cell fate specification
Rattus norvegicus, Gene Ontology annotations

Any process that mediates the specification of a cell into an auditory hair cell.

Identifier: GO:0042669
Synonyms: regulation of auditory hair cell fate specification
Parent terms: is a regulation of cell fate specification; is a regulation of inner ear auditory receptor cell differentiation
Regulates: regulates auditory receptor cell fate specification
Aspect: biological process
Evidence codes: ISO sequence orthology; ISS sequence or structural similarity

Genes annotated directly (1):
- Esrp1 (epithelial splicing regulatory protein 1): involved in, ISS; ISO
